17430594-tableS3
Homo sapiens, Enrichr library GeneSigDB

Study: PMID:17430594
Set type: gene signatures transcribed from tables of published papers
Resource: https://pubmed.ncbi.nlm.nih.gov/22110038/

Genes (239):
ABHD16A, AC006978.6, ADNP, ADPRM, AHCYL1, AK3, AKAP11, AL132765.1, ALDH1A3, ALDH3A2, ANK3, ANXA11, ANXA4, APCDD1, ATP5F1A, AURKA, AZGP1, BABAM2, BCAS1, BCKDHA, BCL6, BTG2, C1S, CAB39L, CAMK2G,
CAMTA1, CASTOR1, CCNB1, CCNT1, CD151, CDC40, CDIPT, CDKN2D, CENPC, CGNL1, CILK1, CIRBP, CLDN15, CNN3, CNPY2, COPZ1, COQ8A, COX18, CPNE3, CRYBG1, CTDSP1, CWH43, DAP3, DENND4C, DHRS1,
DHRS12, DIAPH1, DIP2B, DNAJB12, DNAJB5, DUSP1, DYNC1I2, E2F3, ECE1, ECHDC1, EFNA3, EIF3B, EPHB6, EPS15, ERGIC3, ESRP1, FAM120A, FAM219B, FBLN1, FNBP4, FOSB, FOSL2, FSCN1, FUCA1, FUNDC2,
FXYD3, G3BP2, GID8, GMPS, GOSR1, GPRASP2, GPX7, GRHPR, GRIP1, HADHA, HBE1, HELZ, HNRNPD, HRAS, HSBP1, HSPE1, IDH3A, IER2, IGFBP2, ILK, INTS10, INTS13, INTS14, ISL1, ITPKB,
IWS1, JMJD6, KANK1, KIAA0319L, KLF3, LAMP1, LGALS3, LGMN, LIMS2, LRP10, LRPAP1, LRRFIP1, LTBP4, LTN1, LUC7L3, MACF1, MAOB, MAP2K3, MATN2, MBNL1, METAP1, MID1IP1, MOB4, MRGPRF, MRPL10,
MSL1, MTDH, MTF2, MTRFR, NACC1, NAGK, NARS1, NBR1, NCOA3, NCOR1, NDUFS4, NECAB3, NIPSNAP2, NOA1, NPTN, NSFL1C, NT5C2, OAT, OAZ1, OLFML3, PAMR1, PBXIP1, PCCA, PCOLCE, PEX11B,
PEX3, PHF11, PIGB, PIK3CB, PKP1, PLIN3, PNN, PNRC2, PPP1R12A, PPP2R5C, PPP3CA, PPT1, PRPF8, PRSS8, PRUNE2, PSAP, PTPRK, PTPRN2, PYGB, PYM1, RAB27B, RAB34, RACGAP1, RALB, RARRES2,
RBL2, RFLNB, RGPD8, RHOA, RNF19A, RP11-154F14.3, RP3-437C15.1, RPL37, RPS9, RTN4, SATB1, SCAPER, SCRN2, SDF4, SEC22C, SEPTIN10, SH3BGRL, SIAH2, SLC12A4, SLC20A2, SLC2A10, SLC4A7, SLC66A3, SLC71A1, SLU7,
SMC4, SNX5, SOD1, SPAG7, SQOR, SRSF8, SS18, SSPN, SSU72, SUMF2, SYTL1, TACC1, TAX1BP3, TIMP3, TM9SF3, TMC4, TMEM18, TMEM245, TMSB10, TNFRSF14, TNPO2, TOMM20, TPM1, TPRG1L, TRAPPC10,
TTC17, TULP4, UBE2D3, VPS13D, VPS26A, WDR1, WWTR1, YPEL5, Y_RNA, ZC3H11A, ZC3HAV1, ZDHHC4, ZNF627, ZNF652
